# Bile duct proliferation (HP:0001408)

Organism: Homo sapiens
Source: Enrichr library Human Phenotype Ontology
Set type: genes associated with a phenotype
Resource: http://www.human-phenotype-ontology.org/

Genes (9):
ABCB4, HSD17B4, MKS1, NPHP3, PHKG2, POLG, RPGRIP1L, TMEM216, TMEM67
